Angelman syndrome
Homo sapiens, Enrichr library Jensen DISEASES

Set type: genes associated with a disease
Resource: http://diseases.jensenlab.org/

Genes (43):
- APPL1 (adaptor protein, phosphotyrosine interacting with PH domain and leucine zipper 1)
- ARC (activity regulated cytoskeleton associated protein)
- ASIC1 (acid sensing ion channel subunit 1)
- ATP10A (ATPase phospholipid transporting 10A (putative))
- CDKL5 (cyclin dependent kinase like 5)
- CORO2A (coronin 2A)
- CYFIP1 (cytoplasmic FMR1 interacting protein 1)
- EPS15L1 (epidermal growth factor receptor pathway substrate 15 like 1)
- GABRA5 (gamma-aminobutyric acid type A receptor subunit alpha5)
- GABRB3 (gamma-aminobutyric acid type A receptor subunit beta3)
- GABRG3 (gamma-aminobutyric acid type A receptor subunit gamma3)
- GALNT17 (polypeptide N-acetylgalactosaminyltransferase 17)
- HERC2 (HECT and RLD domain containing E3 ubiquitin protein ligase 2)
- IGFBP2 (insulin like growth factor binding protein 2)
- KANSL1 (KAT8 regulatory NSL complex subunit 1)
- MAGEL2 (MAGE family member L2)
- MECP2 (methyl-CpG binding protein 2)
- MFAP4 (microfibril associated protein 4)
- MKRN3 (makorin ring finger protein 3)
- NDN (necdin, MAGE family member)
- NEURL4 (neuralized E3 ubiquitin protein ligase 4)
- NIPA1 (NIPA magnesium transporter 1)
- NIPA2 (NIPA magnesium transporter 2)
- NIPAL3 (NIPA like domain containing 3)
- OCA2 (OCA2 melanosomal transmembrane protein)
- PTER (phosphotriesterase related)
- PWAR5 (Prader Willi/Angelman region RNA 5)
- SLC9A6 (solute carrier family 9 member A6)
- SLC9A7 (solute carrier family 9 member A7)
- SNHG14 (small nucleolar RNA host gene 14)
- SNORD115
- SNORD116
- SNRPN (small nuclear ribonucleoprotein polypeptide N)
- SNURF (SNRPN upstream open reading frame)
- TM2D3 (TM2 domain containing 3)
- TSIX (TSIX transcript, XIST antisense RNA)
- TUBGCP5 (tubulin gamma complex component 5)
- UBE2K (ubiquitin conjugating enzyme E2 K)
- UBE2S (ubiquitin conjugating enzyme E2 S)
- UBE3A (ubiquitin protein ligase E3A)
- UROD (uroporphyrinogen decarboxylase)
- USP29 (ubiquitin specific peptidase 29)
- ZC3HC1 (zinc finger C3HC-type containing 1)
